Organism: Homo sapiens
Source: Rat Genome Database Pathway Ontology annotations
Evidence codes: EXP inferred from experiment

Genes annotated directly (1):
- EGFR (epidermal growth factor receptor): EXP from SMPDB

Pathway: cetuximab pharmacodynamics pathway
The pathway of cetuxiumab-target interaction and of the biochemical or physiological responses to drug. The drug interferes with the epidermal growth factor receptor (EGFR) and is used for the treatment of certain cancer types. Genetic variations can cause differences in the response of the organism to the drug.
Identifier: PW:0002373
Parent terms: is a cetuximab drug pathway
